oxiconazole
Homo sapiens, DrugCentral

Targets (24):
- ADRA2A (adrenoceptor alpha 2A): pKi 5.815; gpcr
- CYP2D6 (cytochrome P450 family 2 subfamily D member 6 (gene/pseudogene)): pIC50 6; enzyme
- IDO1 (indoleamine 2,3-dioxygenase 1): pIC50 4.55; enzyme
- SLC6A2 (solute carrier family 6 member 2): pKi 5.723; transporter
- ADORA3 (adenosine A3 receptor): pKi 6.445; gpcr
- ADRA2C (adrenoceptor alpha 2C): pKi 6.218; gpcr
- DRD3 (dopamine receptor D3): pKi 6.169; gpcr
- ADRA2B (adrenoceptor alpha 2B): pKi 5.778; gpcr
- CYP2C9 (cytochrome P450 family 2 subfamily C member 9): pIC50 5.523; enzyme
- HTR1A (5-hydroxytryptamine receptor 1A): pKi 5.497; gpcr
- DRD1 (dopamine receptor D1): pKi 5.684; gpcr
- CHRM1 (cholinergic receptor muscarinic 1): pKi 5.943; gpcr
- OPRD1 (opioid receptor delta 1): pKi 5.728; gpcr
- CYP2C19 (cytochrome P450 family 2 subfamily C member 19): pIC50 7.398; enzyme
- ACHE (acetylcholinesterase (Yt blood group)): pIC50 5.333; enzyme
- ADRB3 (adrenoceptor beta 3): pKi 5.449; gpcr
- TBXAS1 (thromboxane A synthase 1): pIC50 6.209; enzyme
- HTR2B (5-hydroxytryptamine receptor 2B): pKi 5.533; gpcr
- SLC6A4 (solute carrier family 6 member 4): pKi 6.372; transporter
- CHRM3 (cholinergic receptor muscarinic 3): pKi 6.018; gpcr
- TACR2 (tachykinin receptor 2): pKi 5.969; gpcr
- CYP3A4 (cytochrome P450 family 3 subfamily A member 4): pIC50 7.046; enzyme
- HTR2A (5-hydroxytryptamine receptor 2A): pKi 5.925; gpcr
- SLC6A3 (solute carrier family 6 member 3): pKi 5.676; transporter
